brachydactyly type E1
Rattus norvegicus, Alliance of Genome Resources disease annotations

A brachydactyly characterized by shortening of the fingers, mainly in the metacarpals and metatarsals, that has material basis in heterozygous mutation in the HOXD13 gene on chromosome 2q31.

Identifier: DOID:0110972
Synonyms: BDE1; BRACHYDACTYLY SYNDROME TYPE E
Parent terms: is a genetic disease; is a Congenital Foot Deformities; is a Congenital Hand Deformities; is a Brachydactyly, Type E
Evidence codes: IEA electronic annotation

Associated genes (1):
- Hoxd13 (homeo box D13): implicated via orthology, IEA based on HOXD13 (Hsa)
